Organism: Homo sapiens
Source: Orphanet rare diseases and associated genes

Associated genes (1):
- PTH1R (parathyroid hormone 1 receptor): disease-causing germline mutation(s) (loss of function), PMID:19061984 PMID:23910200 PMID:20830195

Disease: Primary failure of tooth eruption
A rare genetic odontologic disease characterized by failure of eruption of non-ankylosed permanent teeth without evidence of obvious mechanical obstruction. Posterior teeth are preferentially affected (typically with involvement of all teeth distal to the most mesial non-erupted tooth), resulting in a posterior open bite. Non-ankylosed teeth tend to become ankylosed, and orthodontic treatment of affected teeth is generally unsuccessful.
Identifier: ORPHA:412206
Parent terms: is a Rare genetic odontal or periodontal disorder; is a Rare odontal or periodontal disorder
